Organism: Homo sapiens
Source: miEAA, GO Annotations indirect mature

microRNAs (32):
- hsa-miR-3924
- hsa-miR-6507-3p
- hsa-miR-4432
- hsa-miR-122-5p
- hsa-miR-766-3p
- hsa-miR-3135a
- hsa-miR-451b
- hsa-miR-3688-3p
- hsa-miR-548am-3p
- hsa-miR-4522
- hsa-miR-6720-5p
- hsa-miR-548aj-3p
- hsa-miR-6512-3p
- hsa-miR-508-5p
- hsa-miR-6849-3p
- hsa-miR-548ah-3p
- hsa-miR-548x-3p
- hsa-miR-142-5p
- hsa-miR-410-3p
- hsa-miR-196a-3p
- hsa-miR-548aq-3p
- hsa-miR-6501-3p
- hsa-miR-5093
- hsa-miR-4696
- hsa-miR-5590-3p
- hsa-miR-5011-5p
- hsa-miR-484
- hsa-miR-3664-5p
- hsa-miR-548j-3p
- hsa-miR-548ae-3p
- hsa-miR-4742-3p
- hsa-miR-190a-3p

microRNA set: viral transcription (GO:0019083)
